Gene set: Erlotinib
Species: Homo sapiens
Database: Enrichr library MAGMA Drugs and Diseases
Set type: genes mapped to variants associated with a trait
Resource: https://github.com/nybell/drugsets/tree/main/DATA/GENESETS

Genes (53):
- BLK (BLK proto-oncogene, Src family tyrosine kinase)
- IGF1R (insulin like growth factor 1 receptor)
- LTK (leukocyte receptor tyrosine kinase)
- JAK2 (Janus kinase 2)
- LYN (LYN proto-oncogene, Src family tyrosine kinase)
- AURKB (aurora kinase B)
- MAP3K1 (mitogen-activated protein kinase kinase kinase 1)
- CYP2D6 (cytochrome P450 family 2 subfamily D member 6 (gene/pseudogene))
- ABCG2 (ATP binding cassette subfamily G member 2 (JR blood group))
- MET (MET proto-oncogene, receptor tyrosine kinase)
- PRKD2 (protein kinase D2)
- RET (ret proto-oncogene)
- SLK (STE20 like kinase)
- FLT4 (fms related receptor tyrosine kinase 4)
- MKNK2 (MAPK interacting serine/threonine kinase 2)
- MINK1 (misshapen like kinase 1)
- UGT1A1 (UDP glucuronosyltransferase family 1 member A1)
- ERRFI1 (ERBB receptor feedback inhibitor 1)
- AR (androgen receptor)
- CYP1A2 (cytochrome P450 family 1 subfamily A member 2)
- ERBB3 (erb-b2 receptor tyrosine kinase 3)
- ALK (ALK receptor tyrosine kinase)
- TP53 (tumor protein p53)
- HIPK4 (homeodomain interacting protein kinase 4)
- CLK4 (CDC like kinase 4)
- ABCB1 (ATP binding cassette subfamily B member 1)
- BRAF (B-Raf proto-oncogene, serine/threonine kinase)
- APC (APC regulator of Wnt signaling pathway)
- FLT1 (fms related receptor tyrosine kinase 1)
- NF1 (neurofibromin 1)
- CBL (Cbl proto-oncogene)
- PKN2 (protein kinase N2)
- NF2 (NF2, moesin-ezrin-radixin like (MERLIN) tumor suppressor)
- FGFR4 (fibroblast growth factor receptor 4)
- SLCO2B1 (solute carrier organic anion transporter family member 2B1)
- FRK (fyn related Src family tyrosine kinase)
- NRG1 (neuregulin 1)
- PIK3CA (phosphatidylinositol-4,5-bisphosphate 3-kinase catalytic subunit alpha)
- CDH1 (cadherin 1)
- KDR (kinase insert domain receptor)
- SYK (spleen associated tyrosine kinase)
- PTEN (phosphatase and tensin homolog)
- ABL1 (ABL proto-oncogene 1, non-receptor tyrosine kinase)
- EGFR (epidermal growth factor receptor)
- DDR2 (discoidin domain receptor tyrosine kinase 2)
- ERBB2 (erb-b2 receptor tyrosine kinase 2)
- CYP3A4 (cytochrome P450 family 3 subfamily A member 4)
- MAPK1 (mitogen-activated protein kinase 1)
- YES1 (YES proto-oncogene 1, Src family tyrosine kinase)
- ERBB4 (erb-b2 receptor tyrosine kinase 4)
- BIRC5 (baculoviral IAP repeat containing 5)
- KRAS (KRas proto-oncogene, GTPase)
- NR1I2 (nuclear receptor subfamily 1 group I member 2)
